# negative regulation of wound healing, spreading of epidermal cells

Organism: Drosophila melanogaster
Source: Gene Ontology annotations
Aspect: biological process
Evidence codes: IMP mutant phenotype

Any process that stops, prevents or reduces the frequency, rate or extent of wound healing, spreading of epidermal cells.

Genes annotated directly (1):
- CG32066 (uncharacterized protein): involved in, IMP PMID:39453414

Identifier: GO:1903690
Synonyms: down regulation of wound healing, spreading of epidermal cells; down-regulation of wound healing, spreading of epidermal cells; downregulation of wound healing, spreading of epidermal cells
Parent terms: is a negative regulation of cell migration; is a negative regulation of wound healing; is a regulation of wound healing, spreading of epidermal cells
Regulates: negatively regulates wound healing, spreading of epidermal cells
